# Long lower eyelashes

Organism: Homo sapiens
Source: Human Phenotype Ontology gene annotations

Genes with this phenotype in their diseases (3):
- GJA8 (gap junction protein alpha 8): chromosome 1q21.1 deletion syndrome (OMIM:612474, 1/21)
- MDGA2 (MAM domain containing glycosylphosphatidylinositol anchor 2): developmental and epileptic encephalopathy 122 (OMIM:621608, 1/3)
- GJA5 (gap junction protein alpha 5): chromosome 1q21.1 deletion syndrome (OMIM:612474, 1/21)

Identifier: HP:0040053
Synonyms: Ciliary trichomegaly of lower eyelashes; Increased length of lower eyelashes
Parent terms: is a Long eyelashes; is a Abnormality of lower eyelashes
